Organism: Homo sapiens
Source: Harmonizome dataset HMDB Metabolites of Enzymes
Set type: metabolite
Association: protein-metabolite associations by manual literature curation
Measurement: association by literature curation

Genes (120):
PLCD1, STAC2, RASSF5, PNLIPRP1, PGS1, LIPG, MOGAT2, DAGLB, CEL, RAPGEF2, LIPF, RASGRP4, LIPE, DGKI, GMIP, TRPC3, PRKD1, PRKD3, PRKD2, PLCB2, PRKCG, CDC42BPA, ROCK2, PDZD8, PLEKHM3,
CDS1, DGKA, LIPC, PLCH2, PRKCE, PLPP2, PNLIP, CHPT1, PITPNM1, PCYT1A, PLEKHM1P1, TRPC6, MYO9A, KSR1, PLCD4, MOGAT3, SGMS2, PRKCD, DGKH, PLPP3, MYO9B, DGKG, ARHGEF28, UNC13A, PLPP1,
ARAF, DGKB, UNC13B, PLEKHM1, KSR2, CDC42BPB, PLCZ1, AWAT1, VAV2, PRKCZ, PLCG2, BRAF, PLCD3, PLCB4, PRKCQ, RASGRP1, STAC3, CDC42BPG, ARHGAP45, RAF1, AGK, AWAT2, CHN1, PNPLA2, DGAT2,
UNC13C, STAC, VAV3, DGAT2L6, DGKK, PRKCI, ROCK1, DAGLA, LPL, PRKCA, SNTG1, PNPLA3, TRPC7, DGKZ, TNS2, PLCE1, MOGAT1, PLCB3, PLCB1, PLCG1, PNLIPRP2, VAV1, CIT, DGAT1, PNLIPRP3,
RASSF1, ARHGEF2, AKAP13, SGMS1, CDS2, DGKD, DGKE, PRKCH, CHN2, CDIPT, DGKQ, RASGRP2, PRKCB, ARHGAP29, GAL3ST1, DEF8, PNPLA4, PLCH1, RACGAP1, RASGRP3

Set: DG(22:5(4Z,7Z,10Z,13Z,16Z)/22:2(13Z,16Z)/0:0)
Link: http://www.hmdb.ca/metabolites/HMDB07726
